Gene list: PMC4587865-13148 2015 138 MOESM3 ESM.xlsx-231 DOWN Final List-Gene Symbol
Species: Homo sapiens
Database: Enrichr library Rummagene signatures
Study: PMC4587865
Set type: gene sets mined from supplementary tables of open-access papers
Resource: https://rummagene.com/

Labelled down (825):
PIEZO1 DIPK1A CCNA2 DOCK10 HSPA4L SLC35F3 SLC2A1 ARGLU1 RBM12 H4C11 HLA-DRB5 CKS2 SHROOM2 SIPA1L1 CDH4 H4C2 NUP133 CDC27 EPHA2 SEMA4D GPR39 SH3TC2 H4C12 ASPM PACSIN3
WDFY1 ARHGAP11A FIGN SLC37A4 EDIL3 TRERF1 DNAJC10 SHANK2 ATP8B1 LONRF2 MSH6 SUN1 SRPX2 CORO2B PRAG1 DDX46 CCND1 DLGAP5 R3HCC1 TANC2 RRM2 CYTH3 GTSE1 CASK BDNF
NR2F2 H4C1 AURKB KCNAB1 PEBP1 GNB4 COL4A1 HS2ST1 SART3 BACE2 RBBP9 ANTXR2 GSPT1 CDC50A TBCD GLIPR1 DIP2C RUFY3 PPP2R5E RNGTT STX1A H4C4 UBASH3B SRSF7 IRS1
MIER3 RNFT2 UBE2L5 IVD GGNBP2 ALMS1 WASF3 ACOX2 PPP4R2 STAG1 KIF2C BMS1 BMAL2 CENPF DNAH14 ATP6V1C1 GRSF1 KLC1 DPYSL2 FABP6 KIF20A CCNB1 PLAU MYBL1 VIPR1
ARHGEF9 MRPL39 COL18A1 GTF2F2 CLASP2 UACA ADK TAF1A LMNB2 KIF4B PTK7 NOTCH2 VPS54 PDE4D KTN1 G3BP1 GATAD2A PAWR ZNF703 DHX9 MLLT3 PARPBP NT5E CDCA8 CREB1
NR2C1 TBC1D12 NSUN7 ZMYM3 FOSL2 TAF1B TRIM28 TTK XRCC4 ERGIC2 IL15RA PAICS PRDM5 CENPW RASA1 FANCI NPAS2 G2E3 ODAD2 TMEM163 RHOJ SOCS3 COX11 KIF22 PPHLN1
CPD SYNJ2 PTPRJ DCAF1 NEK2 MECP2 PRNP MAP4 ZNF841 COL13A1 PRSS23 PTPRA PHF19 ANKRD11 H4C5 GALM RTN4IP1 ARHGAP18 SMAD3 TLCD4 TGFBR2 ITGBL1 KIF18B STAC ILF3
H4C14 GRAMD1C DTNA MRS2 PNMA2 GCNT2 ADAM10 ZNF395 KCTD14 CENPI TRMT2B ZHX2 FBP1 NHLRC2 RAB27A FAM193A TMF1 SUV39H1 PAPSS2 CEP128 TMEM131L ANKRD28 CIT AGPAT3 LRP6
AMMECR1 HNRNPU CCNI SUB1 CAMK2G GPR17 DEF8 ANLN PDE10A TDP1 VIRMA QTGAL ZMYND11 ETV6 MICAL2 NEK11 PAG1 ING5 SMARCA4 SMC4 FKBP1C CASP6 DENND5B HNRNPD KLF12
PRICKLE1 BLMH SRSF1 PIF1 MRGBP AK2 SAMD12 ETNK1 ARHGEF10 GLS CENPE ARHGEF7 FMO3 ZMYM4 ARSJ ATL2 AKT2 SFXN1 GMDS KPNB1 SH2B3 HAUS5 LBR RAC2 CCDC85C
APOBEC3D NCAPH HMGA2 ZEB1 MTPAP LARP4 TCHP SPTLC2 ATP2A2 MPHOSPH9 TCF12 CDCA3 UTP20 RAPH1 H4C16 ECT2 RIMKLB CKAP2L TBL1X SEPHS1 H4C6 ADAMTS12 CELF2 SLMAP MAML2
ZCCHC24 BCCIP EGF CLIC1 BMPR1B WNT5A PPM1E EPHA6 FRMD5 KLF2 TRA2B SLCO4A1 MAP3K1 HNRNPDL BUB1B MRPL35 PPP3CA HLA-DMB ARL6IP4 BEND7 ST8SIA4 SYTL4 FADD ITGA6 TNFSF10
EXOC2 PRTG GNA13 ATXN1 DPY19L1 KCNQ5 VEZF1 UGCG RBM6 APOBEC3H HPS3 FLII SMC3 PNN HLA-DMA ERLIN1 FZD7 SLC38A4 FARSB PDS5A ZNRF1 MMP16 BARD1 CDC42EP3 L1CAM
STEEP1 RBL1 GXYLT1 CRLS1 CD99L2 THSD4 TMEFF2 AASS SGCB NBEA SLC20A1 H4C8 CNTN1 MOB1A TFDP1 NLGN1 SIX4 PRKCA MKI67 EIF4G1 CNOT7 RBM14 ABI2 NAV1 CYB5B
CUL2 GINS1 DOP1B MAGEE1 NOP16 DOT1L CAMKK2 CCDC167 RAD54B SLC25A23 CEP85L BICD1 HLA-DRB4 LARS2 EVI2B SPA17 INCENP KAT2B JADE1 POC1A VEGFA ZBTB33 NSD2 NUDT21 RPL22
HRAS TFDP3 EEIG2 VPS37A PLCH1 ZFYVE28 VAMP4 ZKSCAN4 CBX1 FAM216A MRPS26 TTC38 BDH2 UBE2K DPF3 KIF23 EXT1 TGM2 PRP4K COL8A1 QSER1 GRK3 NEDD4L UBE2L3 ETV1
DCBLD2 MTLN HACD3 TACC3 ATRNL1 PRKACB RPH3AL CYB5R5 PLEC CCDC138 NUP160 USP13 LYPD6B FKBP1A PDSS1 PSMD1 FOXP2 ELAVL1 NUP37 MZT1 LIMCH1 PTPRF FLNA ALKBH8 DEPDC1
CDH11 ATP13A2 HUWE1 TRIB2 ELOVL6 ARHGAP5 DPYD TUBGCP3 SYNCRIP ITGA3 PHYHD1 RAP1GDS1 H4C13 ZNF22 ARHGAP22 APOBEC3B TROAP TMTC2 SPC24 DUSP4 CAMK2D CTDSPL2 MAGOHB RNF180 RAVER2
DACH1 LDLR ADAM19 SLC6A6 BIRC5 RASA3 SNTB1 IL31RA NUP88 DMBT1 SMS POLR3B PLK1 CLCC1 TENM2 HECTD4 KIF4A PLS1 GAS6 ARHGAP26 NUP98 MSRB3 PMCHL1 REEP3 DBF4
SEC23A TACC2 FECH NCAM2 THOC2 TOP2A SLC44A5 METTL15P1 SP100 ANXA2 GART PDK3 HS3ST1 SPC25 ABHD5 NRTN UHRF1 PTPN11 ALCAM NAF1 RACGAP1 TXNDC9 H4C9 BCAR3 MRPL19
GRK5 NAA16 SPDL1 CALCR CPA3 PRPF31 XAF1 NIPA1 LOXL2 BORA METTL15 SPTBN1 VAC14 HMGB3 AP3M1 ANK2 PCNX1 CREB5 PGM2 ESS2 ARHGAP19 PPP1CB SNRPD1 PRC1 TSPAN4
TIPE1 PAK1IP1 SMIM29 ZNF267 ENOX1 ARRB1 PLK4 KIF15 CKAP5 CC2D2A KIF14 JAZF1 CCDC50 GGCX BCAP29 RCHY1 SEMA7A NOG RAP2B PDE7B ARHGAP29 MAGI1 NSMCE4A PODXL BUB1
HYI CD59 WWTR1 PMCHL2 HLA-DRB1 PATL1 SENP7 TSPAN9 ENSA MTBP CDC20 INTS2 TMPO PRMT2 TXNDC5 DENND2A RPL22L1 AURKA DEAF1 ALDH7A1 PTPN22 MED14 CBR3 SMURF2 KLHL4
PTAR1 ZMYND19 PPARG JADE2 IMMP1L CMKLR1 FCHO2 AP2B1 GAD1 HLA-DRA YY1 VANGL1 CAP2 BGLAP TRAPPC10 GALNT1 TBL1Y APBB1IP WFS1 CEP97 EVI5 CHST9 DCAF7 TCFL5 WWP2
HNRNPA2B1 FOSL1 AHNAK CHKA SMAD2 NEGR1 SMTN IRAK1 DHX15 SH3PXD2A NDC80 PHLPP1 DDAH1 ANKRD44 ZNF804A FBXO11 GALNT13 PHF3 USP12 FLNB PSD3 SDK1 CHST11 PSRC1 TSEN15
TLK1 FAF1 PTPRG LARP4B MID1 TWSG1 KHDRBS3 ITPR2 MAD1L1 PLXNA1 NOM1 GAS2L1 ALYREF ESPL1 NUF2 SH3RF3 USP47 FRYL ATRX SLC5A3 COX16 EPS8L2 SCN5A TET2 CAPN2
MMAB SIX1 PDE4A LSM6 NIBAN2 H4C15 TM9SF3 PRKCE PDE1C CPED1 VEPH1 FZD2 APOBEC3G B3GLCT CNIH3 NRF1 TNFRSF21 NUP62 SPATA31E1 MLLT10 TRAF3 SCARA3 IKBIP SPAG5 ROBO1
INSIG1 ZNF202 H4C3 PRPF8 COL4A2 LRRC8C PCSK9 LPAR1 PXMP2 FAR1 ATP9B AP1M1 U2SURP CENPB LASP1 APBB2 ZKSCAN3 TMEM106C ANO10 SEC14L1 PTK2 NGFR CAST TGFB2 SSH1
RBM14-RBM4 TPX2 GALNT10 ACTN1 DCTD SMARCC1 NIN SEMA3A ZBTB24 CARD10 ANKLE2 CDKAL1 RANGAP1 CDC42BPA SACM1L ABCC4 NCAPD2 CCNF INSR SLFNL1 TLE3 PDIK1L CCDC190 PCDHB2 PTX3
NAV3 HSD17B11 MIB1 HPF1 FAM114A1 BDH1 WDR20 ANXA2P2 HDGFL3 CNPY3 SETD2 BRIP1 ARMCX1 PRKAR2A ABHD17C TMPRSS15 BDP1 AKT3 PLD5 ZNF639 POLA1 TECPR2 ARAP2 TMEM237 SLAIN2
EVI2A CCNB2 KIF20B NRP1 ADGRE1 BCL2 EHMT2 MDFIC FAABTP TMEM71 XYLB SIKE1 HPCAL1 IPO7 SGO2 AXL TMED5 NUDCD1 PKP4 EPHA5 ADAM8 NALF1 RB1 SRSF3 PIN4
CAVIN4 SCLT1 MILR1 ZNF521 ECPAS PTBP1 CAMK4 FCHSD2 COQ2 ZNF280D EIF2AK4 RRP15 ENPP1 MCM5 TRDMT1 GALNT7 STK10 RDX NIBAN1 FARP1 NR3C2 PAPPA SS18 HNRNPM PPIF
SAE1 TPM3 MSRA CHRDL1 HLA-DRB3 SH3KBP1 DLG1 SMYD3 GLMN GNA12 PSMD11 TFRC CMTM7 MNAT1 CATSPERT KIFC3 PMCH IGFBPL1 CD47 RNASEH2C RLIM WARS2 APOBEC3F GALNT6 ZNF836
